# SW1463

Organism: Homo sapiens
Source: Harmonizome dataset COSMIC Cell Line Gene CNV Profiles
Set type: cell line
Association: gene-cell line associations by copy number variation of gene across cell lines
Measurement: copy number variation by microarray

Low copy number (4):
CCSER1 MIR4767 PUDP STS
